Gene list: Epinephrine
Species: Homo sapiens
Database: Harmonizome dataset HMDB Metabolites of Enzymes
Link: http://www.hmdb.ca/metabolites/HMDB00068
Set type: metabolite
Association: protein-metabolite associations by manual literature curation
Measurement: association by literature curation

Genes (11):
ADRA1A, ADRA2A, ADRA2B, ADRB1, ADRB2, COMT, MAOA, MAOB, PAH, PNMT, TAAR1
